# positive regulation of apoptotic signaling pathway (GO:2001235)

Organism: Caenorhabditis elegans
Source: WormEnrichr library GO Biological Process AutoRIF Predicted zscore
Set type: genes predicted for the term from their co-expression with genes already linked to it

Genes (200):
abi-1, acly-2, acs-13, acs-4, ani-1, apr-1, apx-1, B0511.12, bath-40, bris-1, C01F1.6, C06A1.4, C27D9.1, C32D5.10, C33A11.2, C50F2.2, car-1, cbd-1, cbpl-1, cdk-2, cey-2, cgh-1, chin-1, clk-2, cls-3,
cnk-1, cpar-1, cpg-1, cpg-2, csk-1, cye-1, cyld-1, cyp-31A2, D1044.6, dab-1, dagl-2, daz-1, dgk-4, dgtr-1, dhhc-8, dog-1, efa-6, efn-4, efr-3, egg-1, egg-2, egg-3, egg-4, egg-6, egl-27,
ehs-1, elli-1, F13B12.6, F19B10.5, F26F2.7, F31F6.1, F33E11.3, F41H10.3, F43D2.2, F53C11.5, F53F8.5, F54D11.3, F54E12.2, F55A11.7, F56C9.10, fsn-1, fzr-1, gei-17, gex-3, gfat-1, gfat-2, gld-1, gld-4, gln-5, gsox-1,
gtbp-1, gyg-2, him-1, hmp-1, hmp-2, hrde-1, icp-1, ikke-1, ima-2, ing-3, inpp-4B, inpp-5K, itsn-1, K09D9.12, K09E3.7, K10C3.4, kca-1, kin-4, lat-1, let-526, let-711, lin-23, lin-36, lin-41, lin-45,
lip-1, lst-6, M01B12.4, M04F3.5, M106.2, maco-1, mel-11, memi-1, memi-2, memi-3, mex-1, mex-5, mrp-4, mtm-6, nefr-1, nhl-2, nhr-20, nhr-71, nos-1, npp-14, npp-7, npp-9, ntl-9, oma-2, osta-3,
par-3, parp-1, pcf-11, perm-1, pipp-4P, pis-1, pod-1, ppm-1.A, pqn-20, pqn-59, ptc-1, puf-10, puf-11, puf-3, puf-5, pup-2, pygl-1, R04D3.3, R10E4.11, rcor-1, ret-1, rin-1, rme-2, rnp-8, rskn-1,
scav-2, scc-3, sel-5, sel-8, set-14, skn-1, slfl-5, slmp-1, spk-1, sqv-2, sqv-5, T09A5.4, T19B4.5, T23B12.6, T24D1.3, T28B11.1, taf-6.2, tam-1, tbc-20, tres-1, tsct-2, ubxn-3, unc-11, unc-16, unc-34,
unc-40, unc-71, vab-1, vbh-1, vps-15, vps-50, W04A8.6, wdr-5.3, wee-1.3, wip-1, xpo-1, Y17G9B.8, Y43F8C.3, Y50D7A.8, Y55B1AR.2, Y56A3A.16, Y57A10A.31, Y59A8B.21, Y65A5A.2, Y73B3A.1, Y77E11A.7, zfp-1, znf-236, ztf-20, zyg-9
